# Z4.aapaa

Organism: Caenorhabditis elegans
Source: Alliance of Genome Resources curated wild-type expression

post-embryonic cell of pedigree Z4.aapaa

Genes expressed here (1):
- lin-12 (lin-12/Notch intracellular domain): (Nematoda Life Stage, in situ reporter) PMID:8647389

Identifier: WBbt:0007735
Parent terms: is a post-embryonic cell
